endothelial cell-cell adhesion
Rattus norvegicus, Gene Ontology annotations

The attachment of an endothelial cell to another endothelial cell via adhesion molecules.

Identifier: GO:0071603
Parent terms: is a epithelial cell-cell adhesion
Aspect: biological process
Evidence codes: ISO sequence orthology; ISS sequence or structural similarity; NAS non-traceable author statement

Genes annotated directly (3):
- Ccn3 (cellular communication network factor 3): involved in, ISS; ISO
- Cyp1b1 (cytochrome P450, family 1, subfamily b, polypeptide 1): acts upstream of or within, ISO
- Thbs4 (thrombospondin 4): involved in, NAS PMID:10956668; ISO

Complexes and other annotated entities (1):
- Thrombospondin 4 complex: involved in, NAS PMID:10956668
